PD229922
Homo sapiens, Probes & Drugs

Targets (9):
- RAB9A (RAB9A, member RAS oncogene family): biochemical pActivity 6.5
- MAPK1 (mitogen-activated protein kinase 1): biochemical pActivity 4.5
- NPC1 (NPC intracellular cholesterol transporter 1): biochemical pActivity 6.15
- RORC (RAR related orphan receptor C): biochemical pActivity 4.95
- MEN1 (menin 1): biochemical pActivity 4.75
- KMT2A (lysine methyltransferase 2A): biochemical pActivity 4.75
- PHKA2 (phosphorylase kinase regulatory subunit alpha 2): biochemical pActivity 4.85
- TDP1 (tyrosyl-DNA phosphodiesterase 1): biochemical pActivity 4.1
- RXFP1 (relaxin family peptide receptor 1): biochemical pActivity 4.4
